# R4BR(WBbt:0004027)

Organism: Caenorhabditis elegans
Source: WormEnrichr library Anatomic Associations WormBase 2018
Set type: genes associated with an anatomical structure

Genes (28):
arl-13, klp-6, unc-130, bbs-8, mab-3, bbs-2, bbs-1, che-13, osm-5, lov-1, che-2, osm-12, mab-20, mec-6, nphp-4, ldb-1, bbs-5, osm-9, sop-3, ida-1, ins-2, atp-2, pkd-2, cwp-5, arl-6,
stam-1, eat-20, nphp-1
